Organism: Canis lupus familiaris
Source: Gene Ontology annotations
Aspect: biological process
Evidence codes: IEA electronic annotation

Genes annotated directly (1):
- MAPK13 (mitogen-activated protein kinase 13): involved in, IEA

GO term: cellular response to sorbitol
Any process that results in a change in state or activity of a cell (in terms of movement, secretion, enzyme production, gene expression, etc.) as a result of a sorbitol stimulus.
Identifier: GO:0072709
Synonyms: cellular response to glucitol
Parent terms: is a cellular response to carbohydrate stimulus; is a response to sorbitol
